alpha-N-acetylgalactosaminide alpha-2,6-sialyltransferase activity
Bos taurus, Gene Ontology annotations

Catalysis of the reaction: CMP-N-acetylneuraminate + glycano-(1->3)-(N-acetyl-alpha-D-galactosaminyl)-glycoprotein = CMP + glycano-[(2->6)-alpha-N-acetylneuraminyl]-(N-acetyl-D-galactosaminyl)-glycoprotein.

Identifier: GO:0001665
Parent terms: is a sialyltransferase activity
Aspect: molecular function
Evidence codes: IBA biological aspect of ancestor; IEA electronic annotation

Genes annotated directly (5):
- ST6GALNAC6 (ST6 N-acetylgalactosaminide alpha-2,6-sialyltransferase 6): enables, IBA
- ST6GALNAC1 (ST6 N-acetylgalactosaminide alpha-2,6-sialyltransferase 1): enables, IEA; IBA
- ST6GALNAC2 (ST6 N-acetylgalactosaminide alpha-2,6-sialyltransferase 2): enables, IEA; IBA
- ST6GALNAC4 (ST6 N-acetylgalactosaminide alpha-2,6-sialyltransferase 4): enables, IBA
- ST6GALNAC5 (ST6 N-acetylgalactosaminide alpha-2,6-sialyltransferase 5): enables, IBA
